# let

Organism: Homo sapiens
Source: Harmonizome dataset GeneRIF Biological Term Annotations
Set type: biological term
Association: gene-biological term associations from literature-supported statements describing functions of genes
Measurement: association by literature curation

Genes (7):
- ATR (ATR checkpoint kinase)
- HCK (HCK proto-oncogene, Src family tyrosine kinase)
- LYN (LYN proto-oncogene, Src family tyrosine kinase)
- MDC1 (mediator of DNA damage checkpoint 1)
- RAD52 (RAD52 DNA repair protein)
- TP53BP1 (tumor protein p53 binding protein 1)
- TP73 (tumor protein p73)
